Organism: Homo sapiens
Source: ChEA3 tissue library, urinary
Content: genes co-expressed with the factor in samples of this tissue

Co-expressed genes (300):
CCDC122 STK33 CFAP69 EPPIN CCDC144A MIPOL1 KCNV1 ASB3 HTN1 EFCAB6 SULT1B1 FAM241A TMEM212 LCLAT1 FGF13 AL023806.1 ZC3H11D ASTN2 CCDC125 INTU HTN3 C4BPB MTRFR CYB5R4 AC008072.1
PCDHA4 SRD5A1 HTRA4 KPNA5 ZNF670-ZNF695 ODF2L TEX9 WDPCP FRK ATP9B RPAP2 ZNF471 UNC80 ALG11 CYB5R5 SHISA9 NXNL2 ADAMTSL3 KLRD1 FAM228B ZDHHC15 TCAF2 GADL1 NOPCHAP1 CCDC169
PARP15 RP1-76C18.1 INO80C KIAA1328 PRDM7 AP002962.1 TPH2 SPATA6L AKR1B15 OLA1P3 SPINK9 ABCC9 CCDC30 SLFN12L NEGR1 REDIC1 EFHC1 ZNF519 LINC02898 KIAA2012 TMEM182 KYNU TECRL CCDC90B KCNE4
TRAPPC3L MYLK3 RP11-455G16.1 ATP10B TMC2 GALR1 ADAM32 PPIP5K2 RDH16 RP11-536C10.3 EFCAB3 EYS ZNF480 LDHAL6CP TBC1D8B RP11-749H20.3 TOGARAM2 NEDD4 ZNF37A CSMD3 C8orf34 RGSL1 CYP46A1 ERVW-1 SCART1
IGFL4 LCN15 RP5-1000K24.2 SHC4 FBXO15 POU5F2 CDKL5 ZNF37BP DDHD1 ANKRD20A19P SLC22A25 B4GALNT2 REXO1L1P WHAMMP2 PGM5P2 ALPK1 TTC7B STK3 CLN5 WTIP OPHN1 USP33 AC073333.1 C12orf76 RP11-10O17.1
TCTN1 GRAMD4P3 POTEC SPTLC3 RPL3L CAPS2 HELB DNAJC10 UTS2B CTD-2554C21.2 RASEF PATE4 GLIPR1L2 MYORG RP11-74M13.4 CRYBB2P1 CSPG4P12 PPP5D1P ZNF470 STK31 GSTO2 UGGT2 FSIP2 WHAMMP3 ZNF200
CTCFL NFX1 CMSS1 RP11-47I22.4 PGBD2 DYNAP CCDC83 RP11-484L7.2 FTO PUS7L PDE6A ARHGEF9 KCNB1 NWD1 SZT2 RP11-402K9.1 DPY19L2P2 ASB4 ZNF493 MGAT4C SSBP2 FOXD4L5 ZNF788P SOD2 VNN3P
RP11-308D16.2 HNRNPA1P54 RP11-169L17.3 CYSLTR1 C4orf36 RP11-124L9.2 CTD-2311M21.2 CFAP54 GYG2P1 FAM186A FAM47E TIGD1 ABCA9 GOLGA6L22 ZNF562 SPATA31D1 RP11-153M7.3 ZNF585A MED9 ACBD7 SPATA31D5P COL28A1 RP11-460G11.2 DNAH9 ZNF280D
ZNF429 AGBL1 CFAP92 GPR26 PRDM5 ZNF780A MORC4 WDR87 EFCAB5 NAV3 SERPINA10 CECR7 C12orf60 MOSPD2 CLLU1 USP17L11 RP11-111M22.2 LPAL2 TBC1D32 CA5B MAB21L3 ARHGAP15 OR7E94P KIR3DX1 APOL4
ZNF426 FAM135B GNRHR2 ATXN3 POC1B ADCY2 ZKSCAN3 DELEC1 IQCF3 AMN1 L2HGDH HLA-DQA1 GOLGA8R SPATA31B1P WFDC1 GSG1 RP11-9J18.1 ADGRG4 SFT2D2 ALG9 FER USP17L2 GDPD4 TEX35 OPRM1
RP11-307A17.2 PEAK1 NAPG AL136097.1 LRRTM4 TMEM236 SLC4A8 AC017081.1 AC017081.3 SCN10A SULT1C5P ANKRD66 RP1-274L7.4 DNTTIP2 RP11-15J10.8 DNAH3 MRPS5 TPRXL DLEU1 TBC1D29P NOS2P3 NUBPL ST8SIA5 TBCK LHFPL5
SLC22A20P SLC27A5 KIF6 KLF8 ACSF3 PACRGL NPFFR1 CNGB1 USP6 HERC2P8 RNASEL ACOT11 CHRM5 PSG11 EPS15P1 GABRA6 SUCLG2P4 OR11A1 CFAP221 SDCCAG8 TRABD2A XKR4 SLCO1A2 CORIN CSMD2

Transcription factor: ZSCAN30 (zinc finger and SCAN domain containing 30)
